Organism: Schizosaccharomyces pombe
Source: PomBase single-locus phenotype annotations

Genes whose perturbation gives this phenotype (2):
- fnp1 (folliculin complex subunit fnp1): fnp1delta (deletion, microscopy) PMID:34805795
- ste20 (target of rapamycin complex 2 subunit ste20): ste20-3 (unknown, Not assayed or wild type, cell growth assay) PMID:10467002; ste20delta (deletion, cell growth assay) PMID:10467002

Phenotype: increased cellular pH
A cell phenotype observed in the vegetative growth phase of the life cycle in which the measured intracellular pH is higher than normal.
Identifier: FYPO:0001159
Synonyms: increased cellular pH during vegetative growth; increased cellular pH level
Parent terms: is a abnormal vegetative cell phenotype
